Organism: Homo sapiens
Source: Harmonizome dataset JASPAR Predicted Human Transcription Factor Targets 2025
Set type: transcription factor
Association: target gene-transcription factor associations predicted using known transcription factor binding site motifs
Measurement: association by computational motif search

Genes (2500):
SBSN, H3C7, TMEM87B, GTPBP6, H4C15, PRR20E, H3C13, H2AC11, RTP3, LY75-CD302, RAB3B, TSPY10, H2BC4, SPNS1, NPIPA2, CT45A8, SLC39A13-AS1, PINX1, STK39, TVP23C-CDRT4, MCM7, MMP28, KCTD11, ADCY8, KRTAP10-11,
ZNF761, DESI2, LCN6, NUSAP1, MTRR, MINDY4, PTPMT1, DNASE2, SEC14L2, PRNP, HAAO, NTN4, LRIG3, RAMP1, CES1, ZNF395, ATG16L2, NCAPD3, PRB2, TCN2, PES1, RNASEH1, TMEM82, RPL15, SLC22A16,
ZFR2, ACKR3, CSNK1D, HPN, ZSWIM6, PCDHGA5, CPNE1, TUBGCP3, NOTCH2NLB, TMEM204, CAPRIN2, LGALS12, RPLP0, S100A9, ARID1A, ABI3, MRGPRX3, RGS8, SCLY, ECSIT, ST20-MTHFS, PRSS33, EPX, CFAP90, LRRC37A3,
MYO5B, COA7, NCBP2AS2, FAM110C, NLRP3, CST4, EEF1D, CDH17, KCNH8, SOAT1, PHETA2, CCN3, ZNF518B, FGFRL1, INHBB, NTNG2, ARL3, SFXN2, POTEF, DHRS13, KRT40, IL19, SDR39U1, OGFR, GNAS,
SNRPD2, TP53RK, ISY1-RAB43, DDX6, ENSA, TRPM3, IRF2BP1, XKR8, ZNF487, FAM25G, GYG2, YPEL2, DSCAML1, TEKT4, FAM174C, P2RY8, SLPI, TREX1, DPEP3, RNASE1, ELL, PLCB2, CT45A7, HACD3, FLOT2,
ONECUT1, WT1, C1QTNF5, GCFC2, RASGEF1C, METTL13, BRICD5, ZFAND4, SIDT2, TTF2, SLC35B2, SPOCK3, SF3A3, ZNF28, TLE7, CCDC125, QDPR, PRRC2A, VAMP7, RSL24D1, MRPL13, PMF1-BGLAP, CST9, ALS2CL, DTD1,
RGS4, GMNN, H2AZ1, ENAH, SP8, KRT16, MYH6, LZTFL1, CA6, NBPF10, SLC20A2, RBBP8NL, LGALS9C, RNF135, ECPAS, MIPEP, KLHL26, NDUFA11, OCIAD2, DNAI3, SFTPA2, TIMCC, TBX10, CDC7, STK36,
RNF25, FAM110A, SLC5A1, YJEFN3, TIMM23, ZDHHC15, PEMT, POLL, TNNI3, E2F3, CFDP1, CCZ1B, POU3F1, FIZ1, MDK, ACKR4, BEX2, USB1, SLC6A4, MMP2, HOXC4, KMT5B, GNGT2, MICB, ZNF296,
SLC12A5, MRPL53, ADAR, GTF3C1, SHARPIN, MPZ, DMKN, ZNF736, PTGER1, ING5, AHNAK2, ZIM2, PEG3, CLMP, POLG2, ZNF680, SLC35E4, TRAIP, H3-3A, F3, SKIC8, RAPH1, ZKSCAN2, LLGL2, TCERG1L,
KNDC1, ZNF440, RMP64, SLC34A3, NCBP2, SAXO1, MOGAT3, RNF44, GALNT18, H1-5, TYSND1, EID2B, FASLG, PARG, MED22, IPO8, CXCR3, GAS1, LCE1A, PEF1, DDX41, NFIB, SLC1A7, P3R3URF, LNCEGFL7OS,
TBX21, R3HDML, PRKAA1, CYP11B1, ZHX1, TM6SF1, PIKFYVE, TTYH2, LYN, CAPN10, PLCXD2, ITLN2, ZBTB12, ADIRF, PUM1, MYCBP2, NAGLU, RBMY1D, LGALS3, ZNF593, RSPO3, DUOX2, DUOXA2, APOL4, PAQR7,
TIRAP, CD151, RPL22, UBE2V1, ATP2A2, HLA-DQB2, AGXT, CCR1, FSTL4, PDCD6IP, NFKB2, RSPO4, EEF1A2, TPRA1, ACP7, GFRA2, SH3BP1, FXYD6-FXYD2, LEKR1, PCYT1A, EGFLAM, SLC25A37, MPP2, DCAF12L1, PGAM4,
MYH11, ANKRD9, TCERG1, BCKDK, PAXX, SPRR2B, SUPT3H, CABS1, TMEM169, TRIM9, CACNG1, LYL1, PAEP, ACTR6, COMP, CDH15, COPS3, TMSB15C, FASTKD5, KCNIP2, NANOS2, MATN1, CCM2, FBXO24, NT5DC3,
SPHK1, PDE8B, ZNF197, KCNK10, ZNF597, FXYD7, PREB, SPRR5, CSRP2, STRBP, CACNB1, SPTB, NCAPH2, MEIOSIN, AQP2, PNMA3, LIN9, RPL13A, CMPK2, TBC1D17, CDH19, KIF26B, HSD17B3, GJA3, CT45A10,
EIF4EBP3, MMEL1, RTP4, TRADD, ATN1, PSMD13, SIRT3, KRTAP5-11, NAPSA, KANSL1L, CDCP1, SRGAP2C, VPS26C, OR2T1, SUPV3L1, ARMCX5-GPRASP2, REEP6, P2RX5, ACTG1, SCARF1, PTPN22, MVB12A, BST2, CIMIP3, UACA,
ANKRD44, UBA3, SELENOS, CHST3, HECW2, ACOT8, ZSWIM3, ARHGAP45, FAHD2A, SCIN, CROCC2, CKS2, BRD1, COX6A2, NTAN1, UBL4A, IFNA17, ZNF638, RFX7, SWSAP1, ZNF107, MYBPHL, DHRS4L2, ZRSR2, TNFRSF14,
PXDN, PRICKLE4, IDI1, DNAJA4, SRGAP2, STK16, GLB1L, ZNF83, POTEJ, ARFGEF3, H2AC4, GPC4, BSDC1, FOXJ3, ASB9, ATE1, POLE3, RBM12, TMEM272, BCAT1, EXOC3L4, PTPRZ1, EGLN2, FAT2, SBNO1,
OR10H5, PHF24, ACTRT2, PPY, RTKN, RPL8, GOLGA8B, SYNE4, CXXC5, EXOC3, NADK2, EEF2, AMER2, UBE2V2, BHLHA9, SLC7A6OS, PRMT7, PLPPR5, NPB, CERS6, ARAP3, HARS1, CCDC78, HRNR, HAGHL,
SERPINA9, GBGT1, TLN2, SOCS1, SLC22A8, C1QA, PACSIN2, CPLANE2, ARHGEF40, MUSK, TGIF2, SMPD4, SLC6A2, CAMK2G, ADM, ABL2, CD99, GATD1, CHRND, DEFB104A, NKAIN1, KPNA2, GPRC5C, PYY, CYP2S1,
ADAMTS4, ACBD6, INSL3, SYNGAP1, SLC47A2, TEX2, NPSR1, RPS21, ZNF629, FXYD4, ESRRA, EPB41L4A, TACO1, TAF12, PRR36, SFTPA1, CD244, CHST13, NT5C1B-RDH14, RENBP, SERPINA2, CYP3A7-CYP3A51P, KMT2A, UBXN10, MRPL12,
FAM167A, IGFBP5, PINK1, TTC24, ALAS1, MRPS15, LY6K, AJUBA, ZNF557, MBD3L3, ENO1, GSTT2B, MAGEH1, ERLEC1, GARIN3, GRAMD1C, GRAMD2A, ITGB7, CDK5RAP1, LSAMP, RAB40B, LUC7L2, PURG, WRN, FAM135A,
COASY, HLA-DQA2, ADD2, PTPRS, KIN, SUSD2, OR52B6, MAPK7, BCAS4, LINGO4, RNF7, GDF6, CEACAM6, RPL10A, SPIB, PABPC1L, MYO1E, KLKB1, KRT4, SMIM5, BMERB1, EDN1, GREB1, IL3RA, ADA2,
TJAP1, ADCK2, PIK3R5, NME1, CIDEA, KATNA1, VAMP3, SLC4A1AP, ATOH1, IL9R, PEPD, HBD, SNX19, GTF2A2, TIMM23B, PIAS2, PITPNA, NKAIN3, SAPCD2, COPG1, TSPAN32, ZFP37, NDUFS3, MOGS, FAM78A,
ABHD18, MMACHC, BEND7, GID4, ATPAF2, CLINT1, FGF19, ZNF385B, C8G, FBXW5, AMER1, KATNIP, OLFML2A, OSR1, MYZAP, IL17F, STARD7, C2CD4C, ANGPTL2, LAMP3, SLC24A4, PDGFA, DTYMK, PAPLN, GLYATL1,
ADAMTS20, ICOSLG, DSCAM, CDCP2, LDHAL6A, LAMA1, CRYZ, SAMD8, TRAM1, RTN4R, ABHD6, COL11A2, TSSC4, LAMA2, DDIT3, SLC27A5, CDK10, SLC4A10, CD1D, HROB, LUZP1, BOLA2B, OXNAD1, MAGOHB, RIMS2,
APBB1IP, PLPPR3, RBFA, GPR20, COG2, DROSHA, CYSLTR2, RTL1, MTFR1, TMEM150C, TRPV5, SCARA5, XCL2, SLFN12, HSPA12A, GEMIN7, STIP1, SLC7A10, ZIK1, ACSM5, UBIAD1, CSGALNACT1, SLC23A1, CIB3, FMNL3,
PRSS56, IMPDH2, TMEM120B, RELA, TMCC3, IL3, DRAP1, LEFTY2, MYBL2, CHRDL1, SLX4IP, TRPC4, SLC2A4, RRAGA, NIF3L1, KLHL35, FRZB, TAS1R3, CCDC137, FSCN2, APOBEC3H, CREB3L3, CCNL1, NMD3, CH25H,
FUT6, PNPLA6, CELF3, FAM162B, PCDHB16, THRA, TRIM69, CCDC187, RPP38, MAGI3, CHD4, CHID1, PRSS16, ARL11, PPP1R1A, FREY1, PHGDH, PLEKHA6, UPK1A, CYSRT1, ARHGEF3, HSPA6, MYO1G, ZBTB14, IRGC,
SLC46A1, ERC2, FSD1, PRADC1, PRPF38B, BACH2, ZNF469, TENT4A, FRAT2, EPS8L1, TRAF7, SOX12, OR2V1, TMEM179B, WNT3A, SEMA6C, CYP11B2, ACTR1A, ELOF1, WFDC10B, SNAP47, PLIN2, RFTN2, CPNE4, COL12A1,
KRTCAP3, CREBZF, IL1RAP, ABI1, CTHRC1, RNF212, METTL1, GPR3, CNIH2, SMCO2, TNFAIP1, IFT20, NUDT16, RPL18A, GDNF, GRID1, AARSD1, TLE1, NEFH, OR5C1, FBXO42, SZRD1, MRPL37, GCDH, TRIM50,
FKBP6, SZT2, MED8, CBFB, NCOA3, GNB4, STK25, H2AC1, POLR3K, CRIP2, PLD3, NPBWR2, UBASH3A, GJB5, SNX31, RHOD, NCR1, N4BP1, FGF13, CNPY1, STON1-GTF2A1L, BRSK1, CNDP2, TNFSF10, FHIP1A,
ADAM23, ZNF550, ANKRD63, ARFGAP1, TMTC4, RFXAP, PTGES3L-AARSD1, PTGES3L, RUNDC1, FANCC, ACTR3C, THAP2, NKX2-3, FAM47E-STBD1, NCR3, HS3ST3B1, VPS72, TERB1, TNS1, CDRT15, SPAG9, TOM1L2, GPR25, TMEM11, ITPKB,
NADK, TRERF1, MAP3K5, ZNF160, B9D1, SPARCL1, DPH1, LBR, PLEKHO2, SLC9D1, RIN1, ITGB8, ZP3, TTC39B, NLRP12, SPO11, SERPINA6, GAL3ST3, DRC3, FCRLB, KLHL31, LINGO1, THY1, MECR, LRRC4,
HS1BP3, SLC2A7, MGAT4D, DLX4, STARD8, DNAJB4, SLC25A13, CETN3, SLC35G6, REST, PEG10, ZBTB18, GGNBP2, LHX9, SH3PXD2A, FRMD3, ZNF517, BZW2, NRCAM, SYCP2, C1QL1, TNNC2, EFCAB9, GRHL2, JAZF1,
LRP8, ALX4, KRT6B, MATN2, ZBTB32, RIMBP3C, RIMBP3, CRACDL, CASK, PROC, PRELID2, MYH7B, SHROOM4, MLANA, TREH, SYNJ2, GOLGA6L4, SPOPL, SLC25A21, DPH3, RPSA2, CCDC80, NSMCE2, WASHC5, USP25,
CTAG2, FXYD5, ADM5, SYT7, RBL1, MARCHF10, PRKCA, CTRB1, NANOS1, CLN6, SFI1, EDDM3B, MYLK, PRAMEF14, ZNF195, TRA2B, AKAP10, ACSL1, SULT2A1, PTGS1, CACNA2D1, LINC02610, PBRM1, PCSK1, HOXC8,
PPP6R3, MOG, GPR61, MYRF, PLXNA1, SLC16A6, ZFP36L1, NFKBIA, NTRK1, UBA52, PHLDA3, PTPRA, CDO1, MBTPS1, ZNF236, CERS1, GGCX, ADHFE1, SNAPC2, TRIM5, NPY4R2, UQCC3, SH3D19, ASIC4, PRKAA2,
PLPP3, GUCA1ANB-GUCA1A, LTA, LRIG2, GSX2, ACTN1, HHIPL2, MACROD1, MACF1, EEF1G, INTS2, ADH1A, BMP8B, GPALPP1, WNT2, F8A1, F8A2, ZNF862, CHAMP1, BRSK2, DOK1, ZNF575, MSANTD3-TMEFF1, CCL5, GPHRA,
SEMA4C, VCF2, SLC25A23, LRRC4B, CRTC2, CDC25B, CENPB, TMCO5A, ASXL2, TMEM231, NOS1AP, TNK2, RARRES2, AQP12B, SLC16A3, SLC35D3, DPT, RSKR, NTMT1, KIAA1549, AKAP8, RNF217, TCIM, OSGIN1, MYBPC3,
CLDN11, TFAP2D, HMGN1, SLC27A6, SCN4A, PLA1A, LEO1, PLXDC1, ZDHHC18, LRFN3, SCAI, MCMBP, VAMP5, EMC4, PPP1R3F, URI1, TPCN2, RPL7A, GTF2H3, EIF2B1, CLSTN1, MON1A, EBF3, PRDX5, SLC2A11,
ZP4, MYLK2, GPRIN1, SOCS4, SERTAD3, TTC4, HIF1A, KASH5, GPR68, COL7A1, NAA60, DEF8, DBH, PTGES2, PLCG1, COPRS, TMEM239, FOXK2, ANKH, NOC4L, PEX11B, CARD9, HRH3, TLK2, IFNA10,
CCDC124, TSSK6, PCSK4, SLC25A2, DKK3, OLFM2, TLCD3A, P4HTM, EEF1AKMT4-ECE2, ACTR2, ODAD3, CGB1, HSPD1, MYOT, SLC25A39, NUBP2, SPMIP5, BIN1, TEX55, ZNF16, ZNF526, SLC67A1, TM7SF2, FGR, TDRD6,
IQANK1, PDIA3, SCNN1A, TMEM101, TMEM116, MALT1, OTUD7A, PCNX2, NLRP2B, TCEAL8, SRRM2, CARMIL3, WDR38, GRIN3B, SFMBT1, ZBED1, DHRSX, SPANXN3, HGH1, GALP, EEF1AKMT2, H2AB2, SLC35G5, SDF2L1, HSPG2,
CCDC71, TFF2, PRKAG1, CDIPT, CACFD1, NLE1, TMEM54, FBXO46, HIGD2B, BBS4, TKFC, ZBTB48, AGK, ELP2, DOK4, TRIM10, NIPSNAP1, ZNF205, TSLIG3B, ZNF600, KCNH2, DNAJC3, CYP4F11, MYCN, DNAJC21,
SLC22A14, CLHC1, OTULINL, PABPC1L2A, RNF220, GPR63, R3HDM2, DYNC2H1, TFAP2A, DEPDC7, PDE2A, KLHL9, CANX, LNX1, CYFIP1, TMEM214, ENTHD1, ANKRD13B, CRLF3, FAM181B, NUCB1, ALKBH4, NLN, CFAP92, ELOVL5,
CALM2, CNKSR3, COL4A3, DNMT3A, PGLYRP4, ACTR1B, PRRX1, RGL4, PTF1A, STYXL2, CD24, DYRK3, ANXA8L1, SMARCA1, HS3ST3A1, GALNT9, GPX7, SLC17A7, ZNF622, ADH1B, SELENOK, INPP4B, PPP1R3G, INS-IGF2, INS,
FEZF1, INPP5D, VPS35L, MAGEA10, PNMA8C, TAX1BP3, ACOD1, SPEM1, DIABLO, MYMK, WIPF1, GCNT2, TBC1D3K, CAMK1D, UMODL1, MEAK7, NRM, TMEM218, CSF1R, CDKN3, COPB1, IFITM10, TSSK1B, TXNDC11, IFRD2,
FGFR1, MBTD1, MADD, KLF10, VASN, TBC1D10A, MCOLN3, ANGPT4, TPO, SOWAHB, ADAM8, ZCCHC24, DOK7, COL17A1, CHMP4B, NR1D1, ZNF385D, FBLL1, CPA4, SPHKAP, SYT6, SPTBN1, DCUN1D2, OXGR1, EIF4B,
CDK5RAP3, TASOR, HRCT1, KRTAP10-4, HSFX2, PDE6B, LY6G5C, POU2F2, TNIK, CYP4A11, ATG16L1, LPCAT4, RGS10, ANAPC7, TRIM49D2, ZNF33A, AAR2, B4GALT4, SLC25A6, THOC5, FOS, TSLIG1, SLC13A3, ATPAF1, TMEM86B,
CYB5A, HYOU1, ACVR1C, NCOR2, VSIR, PIGZ, CCL1, SIRT6, ANKRD24, TAF11L7, GATA4, XRCC6, TBC1D3G, DUT-AS1, IFNA21, RHBDL2, MYH9, CFAP44, ESS2, KRT6C, DDX19B, AARS1, TRPC5, KCNQ2, PPP1R27,
SAA2, LRATD2, EDDM3A, BNIP2, SCAMP2, CHST1, HUWE1, MRPL19, LIPG, RXFP1, NPLOC4, GK2, TARP, GRB2, NBEA, SLC10A1, TMEM170A, TCAP, CREB3L2, KCNE1, ACD, GABRG3, METAP1, TMIE, PIPOX,
NT5DC2, IRS2, IRF9, PRR15, NXPH4, MTDH, ZIC2, ZNF44, GYS1, RUVBL2, NPPB, HSPA8, KCNQ4, PCGF3, TSPAN6, STARD5, PYCR1, PLIN5, SSC5D, BAHCC1, SGK1, GRB10, ZNF888, SEL1L2, ADIPOR1,
HOXB7, KCP, KEAP1, MAOB, LYPD1, ACAP3, IFI27L2, AK8, COL4A1, ASAH2, TACR1, PRLHR, KRTAP2-2, USF1, GPX4, PPIL3, FOXN2, LOC107987479, VMP1, ADSS2, AP3B1, WDR27, HIPK1, CEP170B, NAGS,
PKP1, PTGDR, NBPF14, PANX3, RNF138, ADCY1, ATF7IP, INSIG1, CNPPD1, ART3, PCDH9, INHBA, DPY30, DNAJC2, ENTPD1, NPIPA6, POLR2E, MICALL2, PCYT2, SMIM44, KNSTRN, FAM237B, CHMP5, DNAH12, POLR3C,
RNF115, GIPR, MARCHF6, MIGA2, PRR3, SUFU, SSR3, OGFOD2, SRY, OCIAD1, TAOK2, KRT19, CHKA, HEPH, TBATA, ANKRD62, KLHL33, RHBDF2, PRND, REC114, NUDT10, RPUSD3, GLS2, GANC, H3Y2,
SPMIP4, LHX3, MDM2, RAB6B, ELP5, PRKAR1A, TRDMT1, ENDOU, TMEM35A, ASCL5, CDHR2, UPB1, MROH7, ABTB2, SMARCB1, RSPH14, SPG11, FOSL2, BUB1B-PAK6, PTGES3, ZDHHC7, DPEP1, PVALB, PEX5, SYNRG,
SKI, KIF5A, TNFRSF13B, GPRC5B, NPRL3, XKR7, SPATA31C2, PLCD3, REX1BD, ID1, SLC60A1, NID1, ITGB4, PTRH2, RUSC2, IL27, INCA1, MYPOP, PSMD7, CHGB, ARL9, PNKD, CIMIP2B, ZNF738, OPN1SW,
CENPP, ZNF878, PRXL2B, RSAD1, ARL17B, ACAD11, ZNF367, UTP11, MT1B, SIRPB2, ARMC12, NPY, FNDC7, KRT75, EVA1B, KATNAL1, STRADA, NUPR1, FLNA, H2AX, TBC1D8, CNOT11, CCNF, NSMCE1, TBX4,
S100A4, S100A3, DOCK5, ZNF709, ALOXE3, CLCF1, PLAC8L1, CFB, PECAM1, CPQ, EIF2B3, CCL16, COL5A3, ZSCAN1, CUEDC1, IL17C, SEL1L3, DDI2, IFNA16, BEST4, JAM3, ARPIN-AP3S2, CIB1, CGNL1, CHI3L1,
FKTN, TTI1, ADORA2B, FBXO43, CABP7, PACS2, FAM120B, FOXA2, FHIP2A, CDX2, ABCC8, PSORS1C1, IQSEC3, RAB38, TCL1B, THBD, ATF5, IGLL5, ZNF34, PCNX4, CMKLR2, PLEKHH1, DPEP2NB, INPP5B, TNS2,
GSK3A, TOP1MT, STOML1, PML, NUTM2D, NUTM2B, NUTM2A, ATP5F1C, RPS5, CNRIP1, PLAAT3, CEP95, DIPK1C, GTPBP3, ANO8, LRRC30, RNASEH2A, CCDC6, MAP3K14, RDH8, BRMS1L, DPCD, MMP12, PLA2G3, EVPLL,
GAST, SCYGR5, ZDHHC1, CELF1, RAB11FIP4, KCNJ4, C5AR1, LSM1, FCMR, KIAA2013, KRTAP12-2, ANPEP, FDX1, PSMD4, COL23A1, CHST11, EVC2, CD160, OR5B3, SNF8, NKX3-1, EFEMP2, FXYD2, ZSCAN30, NDUFB4,
SNRPF, NKX6-1, TUBA3E, FAM81A, F8A3, CHRNE, DNAJC14, SFRP1, CCDC12, HBG1, DSC3, WDR25, OLFML3, IGFL3, TRIM58, NABP2, TXLNG, SPATA12, HPD, CCL28, STPG3, MMP9, PCED1B, ZNF254, TNNT2,
TERF2, ISCU, BARX1, SNAI2, UBXN1, INPP5A, ANO1, APMAP, BTNL2, PSG8, TAPBPL, FAM151B, HAUS7, TTC27, CTBP2, HEXD, LRRC10, ZNF274, FBXO30, OR52W1, MIXL1, ERP29, ADGRG1, WWOX, SPTSSA,
ANXA9, FGD3, C4B, C4A, RAB27B, CBFA2T3, SHROOM1, INTS12, ACCS, CPXM1, LY6D, WNT8A, GGTLC2, YJU2, OR10P1, S1PR4, DYNC1I1, SERPINB10, CCDC191, AQP6, KLHL30, POLN, HAUS3, BIRC7, DEFB131A,
BEAN1, OTOF, PROKR1, LMAN2L, NR4A1AS, MRPS30, PYDC1, ANGPT2, CYP4F8, EIF3I, ASPM, XTBD1, TTC39C, PDIA5, APEH, FOXE3, NRN1L, ZNF627, PLP2, SMPD1, TFCP2, SIGLECL1, SPAAR, HNRNPLL, WDR31,
TAS2R4, GAPDHS, PLXNB1, DHX29, MTREX, SLC35F5, NIP7, CORO7-PAM16, SIPA1L2, SUMO1, CASP4, MGARP, PAX3, ZNF718, QTMAN, TRPV4, ZFP92, GPD1L, PIK3CB, GAS2L1, KRT78, THOC6, EIF2B5, COX20, SIX2,
TYW3, SLC39A5, TNNI1, SLC5A4, MYDGF, KDM6A, SFXN4, PDGFRB, PEAR1, AGMAT, PPIG, CLK4, LHX5, SIAH2, NAA40, UEVLD, OR10H2, CPAP, SLC25A53, TMEM131L, PCBD2, PCSK5, SSX4B, CLDND2, CNTNAP1,
CITED4, SPEM3, ZNF212, CSTF2, CCDC136, CCL19, SON, SPPL2B, LSM7, CCDC3, RASSF3, RPL30, OTOS, STAT6, PLA2G15, SLC15A4, PTH2R, FSD1L, KCNK9, SRL, CFAP61, NCF1, ITGAM, LRFN4, ANKRD40,
SYT4, CLIP1, ORAI2, PLP1, HBA1, HBA2, PABPC5, UBR3, GNL1, IL24, KRTAP12-1, NFYB, ABCG5, PDE7B, CTDSPL2, GNG5, RALGAPA2, KIF22, CHI3L2, CCNA2, ASF1A, ACER3, CRAMP1, ACE, MCOLN1,
ANAPC15, LAX1, CHODL, KDM2A, FOSL1, TMEM129, IKZF1, SLC6A17, SARAF, CPNE2, NDRG2, IDH2, EPOR, DGKE, GORASP2, USP54, APOL2, TLDC2, GPR176, ZNF577, SGCD, ALDH1A1, SLC38A8, CIC, MARVELD1,
NAV2, SAMD14, AXDND1, ABT1, PITRM1, TSC2, WNK2, FLT1, PCM1, ARHGEF7, SLC15A3, ICA1, FLCN, TAB3, RBM15, HDGFL2, NPM3, VPS26A, FAM9A, SAGE1, ADAMTS15, TBCC, RNF167, ALG10B, CLEC9A,
SPIN2A, FAM90A26, SPIN3, CDC42EP4, GPR179, NELFB, PTGER3, TOMM7, AASDH, PEX7, DEFB103B, ALDH3A1, PDZD8, POU4F2, MUC2, ZNF37A, PLXNA2, H3-5, ARHGEF37, RHBDD2, TTC36, CCDC88C, LCE3B, BICDL2, FAM9C,
MAB21L2, C1GALT1C1L, SIRPA, ZNF782, RNF216, CLDN3, AKAP13, FRMPD3, CCDC88A, RBM33, IQCF6, KRTAP11-1, TCEANC, PGPEP1L, DMRT3, CRYBA4, THNSL2, SLC71A2, HSPB8, LRRC42, NT5E, PLA2G2C, TESC, SLC25A15, COG5,
DUS4L-BCAP29, MPG, RIPOR3, TIPE3, TUBB2B, RPS14, FAM246B, KCNK16, IFNL4, CMAS, CORO2B, CLPX, CUEDC2, ALG14, ZMAT1, PWWP2A, LSM12, GNMT, NINJ2, ADAMTS10, TP53I3, PTCRA, ADCY4, RARB, MAP7D3,
KIAA1191, SKIDA1, FSTL1, CA9, FAM236C, RRP1B, TSGA10IP, SLC45A1, ABCA1, GPR142, BCAS3, CREG2, CPLX3, MMD2, PLLP, PRR18, USP32, PXMP2, DNM2, SNX15, TAS1R1, KCNA10, MTMR14, ZFP57, MYO10,
CLVS2, RNF141, HDGFL1, CD59, ZNF570, CCT7, KIF2B, DDR2, OXLD1, ZBTB25, TSPY2, NEURL1B, ADCYAP1R1, RAD21L1, DDIT4L, MYL10, PMP2, SYNGR2, ACSL6, JRK, ASPN, CXCL6, RAP2B, CXCL8, IL4R,
CACNA1S, GPX1, PSD4, CCDC81, ZNHIT2, FYN, FGD6, ASCC3, TM4SF4, PRSS41, NUDT11, NOG, WFDC1, TSPY8, TSPY4, TSPY9, CDC37, IGFBP4, ZNF112, ADAMTS14, RARS2, ORC3, RPRD2, NYAP1, FAM217B,
EBLN2, AVPI1, GPHN, SLBP, ADIG, SULT1A2, ANKRD42, ZBTB44, RFPL2, PRPS1L1, PMEPA1, CDKL5, RRP12, CD48, FBXO10, OR56A3, CCN6, OPRK1, STRA6, GDF11, CLDND1, VHL, TMC2, WTIP, CISD1,
ARMC2, CSNK1G2, ADO, PRKCD, ZBTB2, ABCG1, NFILZ, CSF3R, FANCD2, SOST, TTC6, ZNHIT3, HLCS, CBY3, TUSC1, SMYD5, NKAIN4, DOK2, ECM1, AURKAIP1, ZNF837, SUPT20HL1, SNRNP25, HDAC6, WDR97,
ZNF14, ARL6IP4, COMT, GRM5, KCNF1, MED7, ACIN1, CXCL14, C1RL, PFDN6, TAPBP, NUDT6, AFG2A, AHRR, ENO3, PAF1, TEKTL1, RBM19, GJB1, CRTC1, UBAC2, PIGU, CRACR2B, PDZD2, RFLNB,
SNRPB2, RAD18, MTMR4, METTL2B, REC8, CALB2, VDR, NSF, LDB2, PRKRA, PJVK, SLC41A1, AP1S1, AQP3, AKT1, SIRPB1, ZNF180, CNGA4, FHIP1B, C2CD2, CFAP46, MPP3, CYP1A2, SIRPG, ATG3,
RIC8A, BET1L, NEDD4L, ZNF883, HFM1, RPS15, EIF3D, SEC23IP, GLT8D1, TPI1, SLC1A6, LRRC49, RNF168, CENPC, LAMTOR5, IL12A, LCE5A, PRB4, LAGE3, DLK2, ZC2HC1C, FAM167B, CTNNAL1, OVCH1, PMVK,
FAM168B, H2BC13, OR2AT4, EIF2AK4, HINT1, ASPRV1, STK17B, PSMG1, HOXC11, ASB12, ETFDH, SEMA4D, APOA4, NDUFS8, KATNBL1, ITGA8, PCOLCE, B3GAT3, TRAFD1, MREG, BBS7, CHMP2B, WDR53, DTNBP1, AQP5,
SEPTIN9, PRKDC, MCM4, ZNF737, VPS36, LRRN4CL, SAXO5, MAZ, IGSF23, SLC7A8, TMEM161A, PRRC1, ZNF382, DEFB131B, CHRNB3, RUNX1, TGFBR3L, RBMY1F, RBMY1E, LMX1A, PNMA8B, CADPS, SCARB1, MYO18A, EID2,
SNAI3, TTC21A, RASGEF1B, TTPA, HAUS2, LRRC57, GPNMB, ATP8B4, CFAP100, ZNHIT6, PRX, ZC3HAV1L, MYOZ2, FBXO31, PEDS1, DSG3, JPH1, ARMC10, SLC31A2, TNFRSF25, MESD, GCC2, NDUFS4, ARHGAP9, KANSL2,
USP12, TMEM119, GNG10, BMP8A, MCRIP1, MRPL18, TCP1, LRRC3C, GMEB1, LRRC75B, NAPRT, CKAP2, ANKMY1, HSPA1A, HSPA1L, FCRLA, MAGEA9B, NGB, RTN1, JUND, GNAO1, HLTF, IRF6, TAF5L, URB2,
LMNB2, ZNF584, CRHBP, CALHM5, TNNT3, GRTP1, PANK2, KRTAP1-1, H2BC15, SLC48A1, GUCA1C, TNPO2, HCLS1, VAMP1, LIN7B, DNPEP, RACK1, MPPED1, TNRC6C, SCYL1, DELE1, APOH, ZNF454, SUPT5H, RPS16,
ACHE, KCNE3, FIGNL1, RPL27, FBLIM1, KCNJ11, CALCA, TMEM238, CPAMD8, RPGRIP1, TUBB8, NUP153, KLHDC8A, PLCG2, MAP7D2, PAGE3, STAC, IRAK4, PUS7L, BCL2L2-PABPN1, PHYHD1, FEM1C, STAT1, RPH3A, PCDHGB3,
SPINK8, TUG1, CCDC51, MORC2, PTGES, TMA7, SLC30A5, CLDN34, ADGRA3, SNX22, NUDT3, NLRC5, MDH2, PRMT2, PIRT, PHYHIP, ZNF140, ST6GALNAC6, AVPR2, TOPORS, KCNB2, ZXDC, MUS81, TSPAN10, CYP26C1,
PRRT4, KCNN4, VEGFA, OTUB1, COLEC12, TRIM6-TRIM34, ZFPM1, ARHGAP1, RNASE8, PRLH, POLR1H, H2BN1, OR10T2, MICOS10, CCDC110, CDON, REG4, TDRD5, HLX, UBOX5, CASQ1, DEGS1, AKAP11, GDI1, AASS,
RAP2A, CCL14, BTNL9, PPM1M, EIF2S1, ATP6V1D, NOL12, IRGM, AWAT2, TMEM125, LRRC75A, GATAD2A, RFPL3, DENND1C, WHRN, ROM1, MRFAP1L2, ZNF416, FABP3, ADCYAP1, LRRK1, FAM131A, MSLN, CHIT1, KLHDC4,
KRT23, TEP1, DUS3L, NKX2-6, LARGE2, ACTL7A, NIPSNAP3A, VSIG8, OR2T7, ELF3, GPIHBP1, ELANE, COX6B1, KCTD10, UBE3B, BAK1, H2BC1, IGFBPL1, FBXO41, TMEM243, RBBP9, TMEM44, SLC52A3, PFN3, TMEM255A,
TM7SF3, METTL3, TIMM22, SLC39A6, SLC35G4, PIK3R2, TRIM47, PCBP1, C2CD4D, MUC16, AMY1B, RPL23A, SLC25A22, MRPS2, JMJD7-PLA2G4B, B4GAT1, MSANTD4, NFATC2IP, IGSF11, WDR18, PPP4R3C, DPF3, ELF2, DDX56, KDM5B,
CRKL, SORCS1, CCDC27, SLC37A4, RASA4, VSIG2, IFNGR2, RAC2, SLC35E1, MOCOS, SHISA4, HEMGN, SSH3, CRABP1, TELO2, SRP14, PSMB11, DHTKD1, TRMT61B, HMGA2, PTPRG, RING1, PGRMC2, INTS4, PCNX1,
DAO, SLC25A32, TRUB2, EVA1C, SLC38A3, KCNIP1, C1QTNF9, RBM26, SAMD3, TMEM200A, GALNT17, NTF4, CCDC39, EIF4ENIF1, DCDC2C, EGLN3, TRIM64B, ANKRD18B, EPB42, SPTBN5, HOXD13, PIGO, ITGA4, LENG9, OR2AP1,
MYEOV, ARHGAP31, ERI3, MCMDC2, AK7, SLC28A3, KATNAL2, GPAA1, DNAJB1, ANXA2, PHYHIPL, PRPF8, LAMC3, KDM6B, TMEM276, SIGLEC9, ZNF593OS, BORCS8, TACSTD2, GPT2, CST2, JAG1, NUDT18, PIGL, PSME1,
FLRT3, CMTM8, PLK3, PAIP2, XAGE3, GABARAP, ZNF12, SGCZ, COL4A4, CA7, TATDN1, MMD, GPR15LG, SPSB1, ZBTB1, ARID5A, RPS27, STK32B, EML1, CLIP4, WDR33, SOD2, MAP1S, EED, DOLPP1,
PMPCB, PPDPF, TALDO1, LCT, PRDM15, REEP1, RFC3, TMEM238L, FBXO5, EHBP1, HAPLN3, MAS1L, HACD4, BIRC5, RNF103-CHMP3, SAMD13, FCN1, VKORC1, TOX4, BRIP1, PIGT, SCO1, TSNAXIP1, ETV3, NF2,
EFHD1, MBD1, LONP1, SMIM10L2B, SLC18A3, ABCC5, REEP5, GALNT14, SMDT1, RET, ABCB4, PDCD2L, RWDD3, PRRG3, TBC1D20, TCAF2, LYPD8, TMSB4X, KCTD15, ETV4, GNA14, IFT54, ARMC1, PRR22, NTPCR

Gene set: ZSCAN31
zinc finger and SCAN domain containing 31. ZNF323 is a member of the subfamily of C2H2 Kruppel-like zinc finger transcription factors that have a SCAN box domain (Pi et al., 2002 [PubMed 12147252]).[supplied by OMIM, Mar 2008] (NCBI Entrez Gene Database, 64288)
Link: https://ncbi.nlm.nih.gov/gene/342357
